Organism: Homo sapiens
Source: Harmonizome dataset DISEASES Text-mining Gene-Disease Association Evidence Scores
Set type: disease
Association: gene-disease associations from automated text-mining of biomedical literature
Measurement: association by text-mining

Genes (319):
BTK, PROS1, F5, CD79A, SERPINC1, TNFRSF13B, SH2D1A, PLEK, CD19, CD27, CD40LG, F2, CXCR4, CD4, ITK, TXK, BMX, CAMLG, BLNK, CD40, CD38, MTHFR, AICDA, TNFRSF13C, PROC,
TEC, COX5A, TNFSF13B, SPRYD3, TLR9, C4BPB, NT5E, MSH5, CD79B, LRRC8A, IL2, B3GAT1, BCR, SRC, PLCG2, CXCL12, SERPIND1, PLG, LCP2, CD81, LRRC8E, ZBTB24, SHB, CD69, F8,
SYK, LYN, PREB, TAF7L, CD5, TIMM8A, F3, PLEKHG1, ORC4, SP110, IL21, UNG, IBTK, CD86, TCN2, CFP, KRT84, RAG1, TMPO, CARD11, POU2AF1, IGHV3-9, ALB, TNF, CD70,
CR2, TLR7, IGLL1, SLAMF1, NFATC2IP, TFPI, CCR7, PTPRC, CD84, HLA-DRB1, FOXP3, STXBP2, IL4, CACNA1B, SIGLEC10, RAG2, ICOS, C4A, FCGRT, CD180, PAX5, VAV1, UNC13D, OR2H2, LRBA,
THBD, WAS, EPHB6, ALG12, MKLN1, PLAT, JAK3, C4BPA, F12, HCK, ANKRD54, SH3BP5, CD83, CD24, TSKU, HLA-DQB3, ICOSLG, PRF1, TNFRSF11A, NFKB2, FYN, PAX2, STX11, SLC46A1, APOH,
TIAL1, GTF2I, B2M, ADA, PROCR, RPS19BP1, PIK3R1, CD247, IGHV4-39, BCLAF1, TRHDE, TCF3, DOCK8, TLR4, PIK3CD, CD58, CD34, NHEJ1, F7, IL21R, IFITM1, HLA-A, ADA2, NCAM1, TCIRG1,
XIAP, JPT2, LCK, GRK3, SWAP70, NFAT5, ELF4, ATRN, OR10K2, HIVEP2, DNMT3B, IL7R, ATP6V0A2, IL2RA, AIRE, TLR2, OAT, HLA-C, PLCD1, ST7, DNAJC6, LCT, IGHV1-2, GRK4, MYD88,
RASGRP3, CBLIF, LY9, IGHV5-51, HLA-DQB1, TBX21, TNFSF13, SBDS, FCRL4, HLA-DRB5, LTA, CD80, SERPINE1, CD164, CD22, MST1R, BCL6, SLAMF6, IFNA1, ALPG, ALPP, ALPL, XCL1, TRAF3IP2, CTLA4,
TNFRSF9, PGK1, CBL, FCER1G, PRIMA1, TLR3, IKBKG, KRTAP1-3, KRTAP1-1, CYP21A2, S1PR5, C1orf174, MMP23B, EFNB3, TLR8, GLS2, NELFCD, STAT5B, GP6, FCER2, CYB5A, CCNG2, PCDH8, EPHA2, SCRT1,
SEL1L, TOX, FYB1, IL17RA, PPP5C, DAP, PPP2CB, PPP6C, PPP1CB, PPP3CC, TNFSF12, PPP3CB, PPP1CC, PPP3CA, PPEF1, CHD7, TNFRSF18, AHRR, PROK2, PPP1CA, ITGA2, HLA-B, PPP4C, PPP2CA, EFNB2,
SGCD, GZMB, NUMBL, ASPSCR1, EML4, CD63, SLC5A7, FOXO1, MAP6, NRG1, IGLV9-49, F9, GPX5, GPX4, MS4A2, GPX1, PROS2P, PPT2, RGS1, HLA-DQA1, PRKCD, CDSN, VWF, LEMD3, P4HTM,
BHLHE40, EGR1, CXCR5, TLR5, ENTPD1, CAT, C5AR1, SELL, TP53, MYCN, PIGA, NLRP12, ATP2A1, HRG, CARD9, USB1, ASRGL1, LRRC4C, CD248, F10, CD53, HLA-DRB4, IL10, ROBO4, XPO1,
IL6, CD1D, GYPC, C1R, OPRL1, CCR5, HLA-E, LIG4, CDC27, RAD52, CALM3, CALM2, CD3G, SPIB, PNP, CALM1, FBN1, CLU, SOD2

Gene set: blood protein disease
